negative regulation of protein kinase activity by regulation of protein phosphorylation (GO:0044387)
Mus musculus, miEAA, GO Annotations indirect mature

microRNAs (41):
- mmu-miR-5125
- mmu-miR-541-5p
- mmu-miR-124-3p
- mmu-miR-34b-5p
- mmu-miR-129-5p
- mmu-miR-129-2-3p
- mmu-miR-302d-3p
- mmu-miR-743b-3p
- mmu-miR-302b-3p
- mmu-miR-149-5p
- mmu-miR-129-1-3p
- mmu-miR-495-3p
- mmu-miR-362-3p
- mmu-miR-362-5p
- mmu-miR-1a-3p
- mmu-miR-450a-5p
- mmu-miR-3473b
- mmu-miR-302a-3p
- mmu-miR-1983
- mmu-miR-412-3p
- mmu-miR-3064-5p
- mmu-miR-1896
- mmu-miR-105
- mmu-miR-295-3p
- mmu-miR-30e-5p
- mmu-miR-324-3p
- mmu-miR-1981-5p
- mmu-miR-329-3p
- mmu-miR-301b-3p
- mmu-miR-3085-3p
- mmu-miR-3083-5p
- mmu-miR-1192
- mmu-miR-5127
- mmu-miR-743a-3p
- mmu-miR-1971
- mmu-miR-206-3p
- mmu-miR-3110-5p
- mmu-miR-294-3p
- mmu-miR-291a-3p
- mmu-miR-150-5p
- mmu-miR-136-5p
